PLCXD3 (Homo sapiens): relations recorded in curated interaction databases

PLCXD3 interacts with CD109 (BioGRID) [PMID 33961781]; MAGEA11 (IntAct/BioGRID) [PMID 32296183]; P4HB (IntAct/BioGRID) [PMID 32296183].